# Igbo Ora virus capsid protein

Organism: Homo sapiens
Source: Enrichr library Virus-Host PPI P-HIPSTer 2020
Set type: human proteins that interact, or are predicted to interact, with a virus or viral protein
Resource: http://phipster.org/

Genes (19):
- ATM (ATM serine/threonine kinase)
- APP (amyloid beta precursor protein)
- YWHAB (tyrosine 3-monooxygenase/tryptophan 5-monooxygenase activation protein beta)
- CTNNB1 (catenin beta 1)
- YWHAE (tyrosine 3-monooxygenase/tryptophan 5-monooxygenase activation protein epsilon)
- FN1 (fibronectin 1)
- YWHAQ (tyrosine 3-monooxygenase/tryptophan 5-monooxygenase activation protein theta)
- YWHAZ (tyrosine 3-monooxygenase/tryptophan 5-monooxygenase activation protein zeta)
- YWHAG (tyrosine 3-monooxygenase/tryptophan 5-monooxygenase activation protein gamma)
- SFN (stratifin)
- YWHAH (tyrosine 3-monooxygenase/tryptophan 5-monooxygenase activation protein eta)
- STAT1 (signal transducer and activator of transcription 1)
- F10 (coagulation factor X)
- GRB2 (growth factor receptor bound protein 2)
- STAT3 (signal transducer and activator of transcription 3)
- BRCA1 (BRCA1 DNA repair associated)
- BAG3 (BAG cochaperone 3)
- EGFR (epidermal growth factor receptor)
- SRC (SRC proto-oncogene, non-receptor tyrosine kinase)
